midbody
Homo sapiens, miEAA, miRPathDB GO Cellular component mature

microRNAs (12):
hsa-miR-1-3p, hsa-miR-132-3p, hsa-miR-148a-3p, hsa-miR-152-3p, hsa-miR-19a-3p, hsa-miR-19b-3p, hsa-miR-215-5p, hsa-miR-4468, hsa-miR-4773, hsa-miR-541-3p, hsa-miR-654-5p, hsa-miR-92a-3p
